# hsa-miR-4529-3p

Organism: Homo sapiens
Source: Enrichr library TargetScan microRNA 2017
Set type: predicted targets of a microRNA
Resource: http://www.targetscan.org/

Genes (1790):
MAFK, RGS2, KCNMB1, ZNF250, ZNF468, GPR65, CTC1, ENC1, CALCOCO2, MTR, SLC22A15, LCORL, ZNF280C, AGO1, AFAP1L2, PLEKHH1, ADGRG5, LCOR, AGFG1, STC2, C21orf91, PLS1, MAP3K13, TMEM178A, PPM1A,
UNC5B, WNK3, GPR68, KDM2B, REEP3, POLR1F, KEAP1, NFYA, SUMF1, MACC1, GUCY2C, PDE4B, MED13L, GRID1, ZNF160, TTC19, VASH1, RHOBTB3, TBC1D2B, HPGD, ZNRF2, CD36, DDX6, SELENOP, CASP6,
HACD1, ATCAY, VAMP1, NBPF11, NOSTRIN, VXN, PAPLN, ARHGEF39, HNRNPUL2, SRSF11, DLGAP2, EEF2, NFX1, TVP23A, WSCD2, COL5A2, PRDM16, AMER3, CISD2, EPHA8, KITLG, F11, ENPP1, BRCC3, CDKL2,
ADAMTS5, PRKAA1, SLC8A1, GPR55, C1orf56, APBA1, MVB12B, FCGR1A, NCMAP, GNB5, SLC19A2, AMFR, APBB2, SHISA6, PTCHD1, EXOG, MSL1, CACNA1B, TMEM135, NCOA3, KPNA4, RBFOX3, VSTM4, ALG3, PTGFR,
PPM1B, GPR137C, BRIP1, JMJD8, ENDOU, NAV3, AP3S2, RUFY3, FKBP5, GCC1, SLC25A27, DAZ2, ZNF507, WWC3, SLAMF8, CLASP2, MBD2, FBXO9, FYCO1, ELOVL7, RAD18, FAM117A, KCNIP3, RAB11A, SLC6A9,
EIF2B3, NFASC, ELOVL4, MSRA, FZD5, STIMATE, ADORA2A, ALCAM, CAMSAP2, ATP6V0D2, SNX6, ZNF84, PAX5, WDR31, CEP63, YES1, TGFBR2, KCTD20, P2RX2, SLC16A2, EDEM1, OBI1, LRRC14, KLHL25, NUFIP2,
TP73, EYA4, C11orf58, IRGQ, IFT70A, MRPL57, SLC30A5, RAB11FIP4, SOWAHA, PPTC7, WBP1L, CMTR1, HGSNAT, HNF4G, MLEC, LRRC75A, ZNF629, SLC38A1, BNC2, RPA1, ORC4, SOBP, C3orf38, UBE3B, DGKI,
BBS5, PCDHGA7, SPHKAP, UHMK1, FAM124A, VWA8, SLC12A3, RBP7, MGAT4A, CRNKL1, ATXN7L3B, GAB1, AGO3, NDST2, KLHL17, PCDHGA4, EXOC5, GDAP2, COX8C, PLXNA4, GCNT4, PPP2R5C, MGAT2, IPO9, PPAT,
ADAM22, IKZF2, PTAR1, UMPS, GABRB3, CCP110, CPPED1, RALA, ZNF385A, ALDOB, LYZL1, HHLA1, MXD3, USP38, ZNF3, ECT2L, HMBS, FNBP1, KMT2A, FGF12, SPIN1, KDM5B, NSMCE4A, RASGEF1A, CASZ1,
LHX1, AGO4, IL38, SESTD1, METTL2A, CMKLR1, TPCN2, PGF, RAB3GAP2, SLC60A1, ITPR1, ACE2, MS4A7, CDKN2AIP, CDHR3, NME9, FRA10AC1, ARHGEF38, CNDP2, DIPK1B, ETV6, EOLA1, MIER1, RNF114, WDR20,
NEDD4L, MICOS10, MPP7, ACTG1, ZNF319, KLHL5, BBX, USP40, PRR20B, FAM120AOS, TUSC1, ETF1, GNG12, ATP5MC3, BTNL9, PCDHGA12, SRRM4, NADK, IPMK, CACUL1, RFTN2, BPTF, MKLN1, PCDHGB7, FHDC1,
CD47, NXT2, GBP2, SLC11A2, RAB3IP, TSPAN3, KCNJ3, CREBZF, FMN1, SAMD12, CCDC85C, CYSTM1, CELF2, DOLPP1, SPIRE2, CRACD, ATG13, ANKRD50, TBC1D22A, OSBPL2, TP53INP1, TIMP2, ST8SIA3, CDIN1, THAP6,
FABP2, SLC2A11, DMRTC2, MEAK7, FSTL5, TBL1X, SPTY2D1, HACD3, PAIP2B, BAGE2, PALM2AKAP2, OTULIN, RPL13, GPR156, LY75-CD302, PAFAH1B2, ANO2, ZFP41, PLEKHA2, SLC5A12, TBC1D12, TRMT10A, ATAD2B, LONP2, CX3CR1,
RAB2A, NT5E, SMC2, ACKR2, SPTLC3, TRIM9, ZBTB8B, SLC4A4, SULT1C2, SLC34A1, MACF1, NUDT16, ENAH, RBMS3, SH3TC2, PCDHGA1, RHOB, PCYOX1, ELAVL1, KAZN, CDC23, ZNF471, RCN2, DYNLT4, C4orf46,
SLC31A1, CHRNB2, ARSD, AASDHPPT, HBB, DCX, IQCK, BLTP3B, CD276, ADCY3, BRWD1, KLF9, PHF20, BEND2, ELMO2, SCAMP1, CD163L1, REG4, HMG20A, LIMCH1, EVC, PIP5K1C, LRRC20, GALC, KIAA1143,
SVEP1, KCNJ14, LPAR5, PDP2, PCDHGB4, PERP, ZNF664, MRPL30, MARS2, GNAI2, PFKFB3, RDH13, RMND5A, TMEM132E-DT, SF3B3, EPHA5, WDR82, PSMB8, MYOCD, ZNHIT6, RC3H1, DIP2A, RBM43, TNRC6B, MARK4,
BCL2L11, ZNF382, HNRNPD, PITPNM3, RCL1, OSGIN1, ENTREP3, SLC44A1, MRPL19, EFHD2, GTF2I, BHLHE22, ZNF365, KIF1A, PLB1, MRPS25, MXRA7, TM4SF18, FZD3, SCML1, SLC35E1, MICB, CD84, CYLD, FAM161A,
OR51E1, GBP5, ZC3HAV1, SCRT2, FECH, RNF180, SLC22A20P, DCAF12L2, CDH5, NSD2, ACADSB, DAZ4, MSRB2, KCTD9, FAM111B, WDCP, HNRNPA3, SEL1L3, CCDC34, EIF2S2, ABCC5, PHLPP2, OPCML, RAG1, ANKRD13C,
KCTD14, HOOK3, TECPR2, SLC17A8, NUDCD3, MEGF9, KCNK10, LPIN2, DACH1, ZBTB21, AMIGO2, ZNF286A, SFXN3, ATP8A2, P2RY6, UBALD2, RCC2, PTPRC, HDAC4, RERG, SCFD2, LETMD1, OTULINL, CRISP1, SERPINB9,
ABAT, KLHDC10, DIPK2A, MMP1, EPHA7, LEPR, PARD3, H6PD, BATF2, NLGN1, PCDHGA5, MYADML2, USH2A, FANCF, MMP8, CDC14A, HRCT1, STARD13, AFDN, PDCD2, GGA2, RPAP2, SEC11C, TJAP1, NR2E1,
CNNM3, DSG1, NBPF15, FUT9, PXN, ALKBH8, SCAI, MAGI3, KCNB1, TUBB1, TPCN1, ALAD, CLEC2D, APOBEC3F, SMARCE1, ADGRE2, HS2ST1, LARS1, CACNB4, ITGA2, C15orf62, SAP30L, CEP350, SORCS1, PAFAH2,
ADCYAP1R1, RTN4RL1, PTPRT, ZDHHC13, COL18A1, RNF150, SLC22A13, RTKN2, ZFP30, SOX5, ELP5, TSHR, ZBTB32, HLA-DPB1, NAV1, SLC22A12, RAB2B, SNAPC3, GLCCI1, SMARCA5, UNC45B, MBP, TSR1, SP4, ERICH3,
S100A7A, TMEM209, CRP, ARHGAP35, SLC7A14, PSMA3, ELMO1, CSF2RB, TRAF3, MARCHF3, ZNF652, MLH3, PCDHGB2, ARHGEF6, BNIP2, ALOX5, DR1, LYRM7, QRFPR, TMC7, BCO2, CAMSAP1, SORT1, TBX15, PM20D2,
KMT5B, CDYL, ATP10B, CLEC18B, ERCC1, TMED7-TICAM2, CCNJ, TBKBP1, PCDHGA10, MIEN1, GOLGA6L9, SH3PXD2B, AKAP7, JOSD1, ANKH, HLF, CNTNAP3, NAPG, CLMB, YRDC, CEP44, ALOXE3, RBM33, ADAMTS6, DCAF4L1,
PCSK1, PCSK5, EIF1, PIM3, IGF2BP3, JRK, SETBP1, ARMC1, SYCP2, KCNK15, CLEC4F, DENND5B, DAPP1, M6PR, MET, CD86, CD59, CFLAR, DENND6A, DDX42, RBFOX2, CMBL, PIN4, NR3C2, WHRN,
ABLIM3, GOLGA7B, CDKL3, SIKE1, AADACL3, XRCC2, CAPN13, DMRTC1B, ZNF714, RPS6KB1, CXCL11, PEA15, PTGER4, WDR72, UNC5D, NFIB, ZNF202, GAS1, DAZ3, DYRK1A, SBSPON, ASCL1, POLR3H, MAGOHB, MARK1,
SMAD3, AAR2, DBT, ARHGEF28, ATP6V1C1, STXBP4, FAM120C, PRKAR2A, TMEM220, EPB41L4A, ERAP1, TLN2, NOL9, ANAPC7, SACM1L, MBNL3, VRTN, ACVR1C, GDF6, SLCO3A1, KCNT2, CLEC18C, CAV1, MRPL17, PALMD,
SLBP, ZMYM2, PRSS55, HTRA1, APIP, ZDHHC21, PDYN, CFTR, RIC3, LRRC8C, ST6GALNAC3, PDGFRA, IL11, RAB22A, PIK3CA, ERBB4, MYPN, NFAM1, HNRNPU, WNK1, BNIP3, SMURF1, CLIP4, SPATA13, MISO1,
PAPPA2, TICAM2, C2orf69, SYK, CLMN, EPHA3, MARF1, SH3PXD2A, MPP2, SERBP1, TNFRSF8, INTS6, TMEM50A, PAK1, ZNF41, CLEC16A, WEE2, ZNF292, STXBP5L, RSPO2, TAOK1, BTRC, CMPK1, STK17A, C9,
METTL8, LYAR, CD93, MAPRE2, TOX4, SIRT3, PBX1, CDH23, RIC8B, AHCYL1, PPM1E, THUMPD1, IFT80, CNGA3, LHFPL3, KRT77, TNRC18, GAP43, RUNX1, SAR1B, TCHP, NTRK2, PCDHGC5, SMIM7, KCNS1,
MCL1, SLC36A1, ZNF611, TNNI1, RIMKLA, PCNA, SMC5, LRRC59, TMEM268, BRSK2, LZTS1, PCDHGA3, TATDN2, DCAF4L2, TRIM67, CACNA1E, CA12, MTDH, NUDT18, TRAK1, GNA12, MR1, DIAPH1, ZNF774, LRRC58,
TGFB2, ARGFX, GNAO1, SLC35E2A, FAXC, HCLS1, ZNF561, MSL3, ABHD2, SLC11A1, PRKN, COL4A4, TANC1, MAP4, SOX12, NAB1, KPRP, GRIP2, SV2B, USP15, TAF5L, TMEM64, PGM3, KCNJ16, MDN1,
BTN2A2, UBASH3B, PRRC2B, ADAMTS13, LAG3, TPD52, DLGAP4, RTL4, CCL16, FLYWCH1, AQP2, PCBD2, KRT38, PCSK6, ATP2B3, ANP32A, ZFP3, ARAP2, PPARA, LDLRAD4, SEC22A, KIT, H3-3B, IFI44L, CD46,
FAM227B, FXR1, P2RX6, MAML2, PTPN14, FRMPD2, UPP1, OPA3, MARCHF6, PPP4R1, CNR1, SLC25A21, PGBD5, SELENOI, TKTL2, ZNF275, CCBE1, MBD5, PMP22, USP9X, PDE6A, LDAF1, PLIN4, BHLHE41, MAP2,
VIPAS39, PDE1B, ARSB, LY75, NAGK, GMFB, PCDHGA9, PLEKHA7, CYSLTR1, NSG2, GPD2, BRD3, MOBP, ZNF397, ZNF322, TTF2, CHRND, MYO5B, ZNF655, PRKAB2, FBXL20, SSTR2, SLC39A9, ZNF71, TFEC,
FRK, CCND2, WNT5A, RPP14, CPSF7, MB21D2, POT1, TJP2, SNX29, DCAF17, SLC22A23, PCDHGB3, EN2, MAP3K2, CCL11, LRAT, OSGIN2, ALG13, CACNA2D3, RAB8A, GK5, SOCS4, TMEM35A, ZC3H12B, NETO1,
TOR1AIP1, ZNF70, DAZL, CLU, JPH1, GNAT1, CDC7, RANBP10, CHD6, DCAF7, EXOC6, GPR155, PUS3, PLXNA2, AIF1L, VIRMA, SNX8, RIOX2, MEGF11, PHF24, THSD7A, OSBPL8, MEF2D, TKFC, REXO4,
ZNF648, DUSP3, PDCD6IP, GIT2, RFX2, SYNPO2, SOX6, PDZRN3, CNTNAP3B, ALG1, MCUR1, NIPAL4, GJC1, KCNN3, GOLGA8B, PPARGC1A, FYB2, ZNF10, EPB41, IPO11, ERMAP, RAB11FIP1, XBP1, KDM2A, FCHO2,
TENM2, PPCS, QPCTL, TCF4, PPP2R2C, PDE1A, RAP1GDS1, SLC2A13, CCND1, DCUN1D5, ANTXR1, PCYT1B, TNFSF11, UBXN7, SLC5A3, ZHX3, MDM4, SNTB2, TNK1, GLIS3, SLC16A9, EDA, ANKRD45, SLC37A3, FCRL4,
MTRF1L, SDC3, ANKS6, ZNF793, A1CF, ATXN1L, SYNCRIP, FBXO36, KCNS2, BAALC, CARF, ARID5B, ITGAV, ENTPD1, KLF3, SNRNP25, PANK3, NKX3-1, E2F6, ACSL5, GON4L, EIF2S1, RGS4, SCARA5, RABL3,
ATXN10, EFNB2, TYW5, SPN, KCNH1, EBF1, TMX3, ZNF624, PRKAB1, SOX1, NECAB1, AQR, HTR4, STRADA, MAFF, TMEM106B, CKAP4, MTMR2, UIMC1, ARHGAP29, CA5B, TOP1, SLC9A2, PIWIL1, SAMTOR,
CEACAM7, DSTYK, SLC35F3, BMPR2, CLEC18A, ARB2A, ZNF546, KAT6B, SLC2A2, CILK1, AAK1, CLMP, DIXDC1, POLE, RBBP5, DEFB4B, ZNF286B, TRUB1, ADAM11, CLTRN, TSC1, ITCH, GATD1, KDM5C, SCN2B,
CEBPB, GPER1, NANOS1, TMEM86A, KCTD15, XYLT1, TULP4, ATP2A2, ONECUT1, TTC28, ALDH1L2, GTF2H5, TXNL4A, SUV39H2, MMUT, SIRPB1, GGT5, NAPB, GABRG2, IL17RD, TMEM150C, LDLRAD3, XPOT, YWHAQ, CCNK,
PI4K2B, EIF5A2, DACT1, PPP1R13L, TMX4, IL6ST, DAB2, CBFA2T2, MCC, HIGD1A, PGAP1, WDR89, PLGLB2, TNS1, GAS7, GID4, TRIM10, SYNDIG1, NHSL3, ALDH18A1, KCNG3, CTR9, SPRY4, PPP1R2, PIGA,
CYP51A1, ZNF704, PRPF18, BCL2L15, SHTN1, GIPC3, CDK6, KMO, FAM114A2, CDC42SE2, DPH3, SHISAL1, PCDHGB5, ZNF740, MECP2, ECSCR, ESRP2, MECOM, ADAMTSL3, ASB5, CERT1, PLGLB1, METAP2, PRR20E, ENPEP,
DNAL1, HOXB4, SYT12, PTGR3, TBCD, ZNF33A, FBLN1, ZNF665, TMEM140, SERP1, MN1, RB1, RBM15B, YOD1, SERPINB3, EIF2AK3, NDUFC2-KCTD14, SYT15, RRP15, ABTB3, SPANXN5, PLAAT5, NICN1, KRT4, POLDIP3,
CUX2, IPCEF1, CCNA1, NT5C2, H2AC11, UNC119B, FGD6, SLC41A2, ZFY, PPM1L, ADPRHL1, VGLL3, SHISA9, IPO8, EXT2, CHD9, BTG1, NR4A3, RASL12, CNOT6L, SZT2, NCAPH, ANKRD29, MOB3B, PRICKLE2,
BAGE3, LGSN, CTXN2, SPANXN1, VOPP1, CASP2, CCDC170, GOLGA6C, NLN, STAT2, GFRA1, NIBAN1, CLEC4D, ARHGAP19, MRPL22, DOK4, TP63, ATP2B2, SIGLEC6, ATP9A, PHF8, GNA13, PTPN21, TRAPPC13, PLPP6,
TACC1, IGF2BP2, RAPH1, KSR2, CLEC4E, PUS7L, IFRD1, YIPF4, POU2F2, TMED4, NEBL, TTPA, SHROOM2, RAPGEF4, YTHDC1, MME, KLHL18, EMC1, CAVIN4, PHF21A, SUDS3, MAP3K3, ZFAND3, SPINK9, HUNK,
BACH2, TIGD3, PAQR9, PLAC4, ZC3H6, PPHLN1, PCDHGC4, CCDC144A, RHOBTB1, PKP1, PPP2R2B, STAMBP, HCAR1, MCOLN2, SMAD4, DUSP4, WDHD1, SH2D4B, MIMS2, HRH4, SAMD8, PCDHB7, EHF, CDH1, TMPO,
OGG1, SASH1, PGR, TMEM101, KIF21B, RHAG, TMCC1, TMEM59L, MYNN, PRR5L, TATDN3, PRLR, GLS, CCER1, TMTC3, IYD, SART3, C6orf120, FBXO11, SYN2, RALGPS1, DOCK8-AS1, PDE7B, SLC35E2B, PSORS1C1,
FOXE1, PCDHGA2, PLEKHG4B, WLS, PIP4K2B, SMYD1, LINC02915, ZCCHC2, EPG5, CRB1, SSBP2, NOTCH1, C20orf203, C1orf115, PIGL, CYP11B1, FIGNL2, FAM117B, OPRK1, FLT1, CTTNBP2NL, STK40, ATG2B, EGR3, ACTMAP,
PRR20A, REXO1L1P, JPH3, NOS1AP, FSD1L, H2BC18, RHEB, ACSL6, LRP8, ATF5, KCNQ3, PDPR, IQCH, LDHA, PHYH, ZNF33B, POLA1, SMAD5, PDZD2, PPP1R12B, KPNA3, CTSS, ST8SIA4, MBD4, RNF217,
LIN28A, HSPA12A, HS6ST2, TMEM237, NEGR1, EPM2AIP1, DISC1, PAPOLG, SEPTIN3, SOCS5, TPD52L3, CHST6, SLC1A2, ENTPD3, CBR1, RO60, ETS1, CT55, KDM4C, SHROOM4, PKD2, EIF4E, CFAP91, CD44, RBM4,
IRAK1, FBXO22, ORC5, RNF169, NWD2, MAST4, SH3D19, SEMA3D, KCNK16, CERS6, CELF1, TXNRD1, HBS1L, CYFIP2, UBFD1, ZFAT, RPL32, TENM4, LRRC8D, PRKCA, MS4A14, ZNF764, KLB, KDSR, NBPF3,
PTPN1, BMPER, ANKS1B, LPP, TNFRSF10C, AGAP3, XRN1, GPR26, SPSB4, CHMP1B, C22orf39, TCAIM, SLC1A3, USP27X, ZNF618, SLA, SCML2, B3GNT9, OTUD4, P2RX7, SYT14, LDB3, CDPF1, PKD1L2, PRPF40A,
RETREG3, STEAP3, GMPR, PRKAA2, NADK2, RORA, CD302, PCDHGA11, WNT5B, ANKIB1, AXL, STAG3L4, CDHR1, STXBP5, SARM1, STIM1, TMEM151A, KIF2B, TMEM233, ARHGAP26, FUOM, CALU, CDH20, BMF, MTUS1,
SNAI2, RLIM, SLITRK4, MTCL3, TPSAB1, RNF144A, NFIA, CALN1, PCDHGA6, TMEM266, NDRG3, CROT, KRT8, MCTP2, PSG3, SENP1, OAS3, TPM4, MROH9, TMEM179, FBN1, GLUD1, SEC62, LRRC3B, FASTKD2,
PRKX, FCRL1, SNX33, RPS6KA3, COLEC11, CREB3, PCDHGA8, SMPD3, PI15, RD3, VSX2, DCLK1, HAS3, GRM6, CDC42EP3, GNAL, ESYT3, DPP4, NRXN1, FBXO27, GABRA1, MAPKAPK2, MTMR3, GPR107, IL17RA,
PTPN22, CDC40, PARD6B, STRN, RAB3B, ZIC5, BBS2, TRIM25, ABCA13, ATG7, MRO, FGFR1, ECE1, IGSF10, DNAJB12, ARPIN-AP3S2, ACVR2B, BEND4, CLN8, DAZ1, SLC5A11, RAP1B, COL4A1, TMEM26, ATP6V1C2,
ABCC4, NAPEPLD, BCAP29, PPP1R9A, FGF14, MROH1, BCL2L1, GATA6, XIAP, TIGAR, SLC25A42, LUC7L2, TMEM132D, COPS6, JAK1, NWD1, SCAPER, REST, PRF1, SETD7, ZBTB33, CLCN4, RELN, CD24, CYP20A1,
RBBP4, LASP1, NFE2L3, UBE2F, ST6GALNAC1, FAM167A, NKAIN1, PDK3, TRIM56, ZXDC, GNB1, CNTN2, ARHGEF12, RBM47, FUT4, TLCD3A, ATXN1, IGF1R, STOM, LPGAT1, C1orf116, CNKSR3, SLCO2A1, MIX23, TK2,
DPP10, AGAP1, VAPA, VSIG10, GDA, PIK3R1, APOL6, MCFD2, PSG9, CHFR, DLG1, CREB5, FAT3, PPP1R16B, CHTF8, CREB3L4, RBM19, TMEM141, KIAA0408, KLF1, SLC7A11, COX11, ACVR1B, MGA, GPT2,
PANK1, SEL1L, HMOX2, NHLH1, RALGAPB, PRR20C, OGA, APOOL, AGPAT3, ATP5PF, LEMD3, IDNK, TIPARP, PJA1, RGS6, OPHN1, TBX3, CRY2, TET3, OR6A2, TANC2, PARVA, UGDH, ABI2, RNF10,
VMA21, RAB6A, ARHGAP31, PNRC2, EYA2, ZCCHC24, FBXO40, MYRIP, CBFA2T3, NSF, AK4, MUC16, CYP4V2, PHC1, THSD4, CSTPP1, ITIH3, ATRNL1, ZNF577, F2RL1, PODXL, CHST3, CRB2, ATP8A1, PRR20D,
DHX33, H2AC15, FMO2, HDAC9, SULT2A1, CD80, RCHY1, C5orf15, PTPN20, HTR7, STX16, ICA1L, IQCJ, KCNV1, ALKBH1, CFHR5, TAFA5, HIPK1, DSTN, USB1, SMU1, YARS2, EFR3B, POGLUT3, CCDC93,
ZNF555, RNF26, SLC24A1, ITPRIPL2, SLC6A4, BEST3, TNFSF13B, DSC2, DNAH14, BAGE5, HAUS2, HGF, ZNF678, FOXO1, UTP25, CIBAR1, UBE2D4, RHBDD1, ZBTB41, MSX2, SIGLEC11, BBS12, BAAT, CEACAM6, KRABD5,
SCN5A, SEC63, DTNA, PPP1R17, ASXL1, PCDHGB1, ZBTB34, ADAT1, HOXA7, BPNT2, LYZL2, TFCP2L1, C1orf52, EHD4, GZF1, GPR83, C6orf89, DEFB4A, FCAMR, DRICH1, LTN1, C15orf61, NBPF4, SGIP1, HES7,
SLC2A12, LIX1, MRPL35, ANGPTL1, METTL16, ZNF518A, GREM1, ZNF93, DIPK2B, SLC9A4, LMTK2, FKTN, CELA1, STYX, SLC16A12, OPRM1, SDK2, RRP1B, RPS6KA6, PCDHGC3, AIDA, BAGE4, FAM81A, USP9Y, DIRAS2,
CYP3A5, ZNF470, IGDCC3, DCP2, DTX4, THNSL1, ANKRD34B, C9orf152, SPRY3, RBM14-RBM4, FMNL3, PSG5, ACTR1A, PCDH17, IRF5, GNPNAT1, NUDT21, MYO1H, KRTAP26-1, SLC15A2, ZNF510, XPO4, NOM1, FREM2, ELL,
FYRD1, STARD7, LRRC2, TNFSF15, PPM1N, CAPN2, CCSAP, AMOTL2, AMBP, ONECUT2, SLC27A4, ITGB1BP2, POLR2C, CRYGS, NEK1, USP31, BAZ1A, DCAF10, IGF1, SLC10A2, CYYR1, PLCB4, HEBP1, NPLOC4, LRRC55,
SLC26A7, PPFIA1, TXNDC17, DMRTC1, BSPRY, ZNF425, CLEC10A, ZDHHC3, SMO, PCDHGB6, POU2F1, PHACTR1, NPM1, PKHD1L1, KRTAP4-12
